Organism: Candida albicans SC5314
Source: Gene Ontology annotations
Aspect: biological process
Evidence codes: IGI genetic interaction

Genes annotated directly (2):
- SLP2 (Slp2p): acts upstream of or within, IGI with CGD:CAL0000186897 PMID:39641539
- SLP3: acts upstream of or within, IGI with CGD:CAL0000178434 PMID:39641539

Further genes annotated to more specific terms (21):
ACC1 CAALFM_C113690CA CAALFM_C200790CA CAALFM_C405160CA CAALFM_C406650WA CDC10 CTA1 EPT1 FAS2 QDR1 QDR2 QDR3 SEC8 SHP1 SKP1 SNF7 SPT23 SSO2 VPS17 VPS34 VPS4

GO term: membrane biogenesis
A cellular process that results in the biosynthesis of constituent macromolecules, assembly, and arrangement of constituent parts of a membrane.
Identifier: GO:0044091
Parent terms: is a cellular component biogenesis
Child terms with annotated genes: membrane assembly (15); nuclear membrane biogenesis (6)
